Set: ikzf3
Organism: Homo sapiens
Source: Harmonizome dataset GeneRIF Biological Term Annotations
Set type: biological term
Association: gene-biological term associations from literature-supported statements describing functions of genes
Measurement: association by literature curation
IKAROS family zinc finger 3 (Aiolos). This gene encodes a member of the Ikaros family of zinc-finger proteins. Three members of this protein family (Ikaros, Aiolos and Helios) are hematopoietic-specific transcription factors involved in the regulation of lymphocyte development. This gene product is a transcription factor that is important in the regulation of B lymphocyte proliferation and differentiation. Both Ikaros and Aiolos can participate in chromatin remodeling. Regulation of gene expression in B lymphocytes by Aiolos is complex as it appears to require the sequential formation of Ikaros homodimers, Ikaros/Aiolos heterodimers, and Aiolos homodimers. Several alternative transcripts encoding different isoforms have been described, as well as some non-protein coding variants. [provided by RefSeq, Apr 2012] (NCBI Entrez Gene Database, 22806)

Genes (4):
IKZF3 IRF8 TMEM39A ZPBP2
